# tetrapyrrole metabolic process

Organism: Caenorhabditis elegans
Source: Gene Ontology annotations
Aspect: biological process
Evidence codes: IEA electronic annotation

The chemical reactions and pathways involving tetrapyrroles, natural pigments containing four pyrrole rings joined by one-carbon units linking position 2 of one pyrrole ring to position 5 of the next.

Genes annotated directly (1):
- tspo-1 (TspO/MBR family protein): involved in, IEA

Further genes annotated to more specific terms (6):
cblc-1 cox-10 cox-15 fecl-1 mmab-1 mmad-1

Identifier: GO:0033013
Synonyms: tetrapyrrole metabolism
Parent terms: is a metabolic process
Child terms with annotated genes: porphyrin-containing compound metabolic process (3); cobalamin metabolic process (3); tetrapyrrole biosynthetic process (3)
